microRNA set: NONHSAG035522
Species: Homo sapiens
Database: miEAA, NPInter precursor

microRNAs (1):
hsa-mir-448
